abnormal IgG level
Mus musculus, Mouse Genome Informatics, Mammalian Phenotype annotations of single-gene genotypes

deviation from the normal levels of immunoglobulin class G level

Identifier: MP:0020174
Parent terms: is a abnormal immunoglobulin level
Child terms with annotated genes: decreased IgG level (246); increased IgG level (201); abnormal IgG2 level (193); abnormal IgG1 level (201); abnormal IgG3 level (114)
Further genes annotated only to more specific terms: 385

Genes whose perturbation gives this phenotype (4):
- Adgrg3 (adhesion G protein-coupled receptor G3): Adgrg3<tm1Zgwg>/Adgrg3<tm1Zgwg> PMID:24113187
- Copg1 (coatomer protein complex, subunit gamma 1): Copg1<em1Geha>/Copg1<em1Geha> PMID:33529166
- Ltbr (lymphotoxin B receptor): Ltbr<m2Btlr>/Ltbr<m2Btlr>
- Zscan10 (zinc finger and SCAN domain containing 10): Zscan10<Gt(285B6)1.1Cmhd>/Zscan10<Gt(285B6)1.1Cmhd> PMID:25111779
